Organism: Mus musculus
Source: miEAA, miRTarBase mature

microRNAs (7):
- mmu-miR-1188-5p
- mmu-miR-2183
- mmu-miR-434-3p
- mmu-miR-466d-5p
- mmu-miR-466i-5p
- mmu-miR-466k
- mmu-miR-466l-5p

microRNA set: Sp9
